microRNA set: regulation of skeletal muscle tissue development
Species: Homo sapiens
Database: miEAA, miRPathDB GO Biological process mature

microRNAs (13):
hsa-miR-16-1-3p, hsa-miR-27a-3p, hsa-miR-29b-3p, hsa-miR-33b-5p, hsa-miR-744-5p, hsa-miR-214-3p, hsa-miR-206, hsa-miR-29a-3p, hsa-miR-9-5p, hsa-miR-339-3p, hsa-miR-144-3p, hsa-miR-128-3p, hsa-miR-125a-5p
